# Kidney Neoplasms

Organism: Mus musculus
Source: Rat Genome Database disease ontology annotations
Further genes annotated only to more specific terms: 6444
Evidence codes: IEP expression pattern; IMP mutant phenotype; ISO sequence orthology

Tumors or cancers of the KIDNEY.

Genes annotated directly (68):
- Abcb1a (ATP-binding cassette, sub-family B member 1A): ISO from CTD PMID:22311042
- Akt1 (Akt serine/threonine kinase 1): ISO PMID:17646270
- Atp7b (ATPase, copper transporting, beta polypeptide): ISO from CTD PMID:11509115
- Aurka (aurora kinase A): ISO from CTD PMID:18497064
- Axl (AXL receptor tyrosine kinase): ISO from CTD PMID:25551830
- Bap1 (Brca1 associated protein 1): ISO from CTD PMID:26719535
- Bard1 (BRCA1 associated RING domain 1): ISO from ClinVar PMID:25085752
- Bcor (BCL6 interacting corepressor): ISO from CTD PMID:26098867
- Birc5 (baculoviral IAP repeat-containing 5): disease progression, ISO PMID:11150435
- Braf (B-Raf proto-oncogene, serine/threonine kinase): ISO from CTD PMID:21813464
- Capn3 (calpain 3): ISO from ClinVar PMID:15221789
- Ccnd1 (cyclin D1): ISO from CTD PMID:21693435
- Cdkn1b (cyclin dependent kinase inhibitor 1B): ISO from CTD PMID:21693435
- Cdkn2a (cyclin dependent kinase inhibitor 2A): ISO PMID:11037653; ISO PMID:17369505
- Chek2 (checkpoint kinase 2): onset, ISO PMID:22411272
- Cyp1a1 (cytochrome P450, family 1, subfamily a, polypeptide 1): ISO from CTD PMID:15003126
- Dnm3 (dynamin 3): ISO from CTD PMID:28321044
- Dync1h1 (dynein cytoplasmic 1 heavy chain 1): ISO from ClinVar PMID:28492532
- Eif4ebp1 (eukaryotic translation initiation factor 4E binding protein 1): ISO from CTD PMID:21813464
- Eno2 (enolase 2, gamma neuronal): ISO PMID:18459456
- Erbb2 (erb-b2 receptor tyrosine kinase 2): ISO PMID:16771730
- Esco2 (establishment of sister chromatid cohesion N-acetyltransferase 2): ISO from CTD PMID:28321044
- Fignl1 (fidgetin-like 1): ISO from CTD PMID:28321044
- Flcn (folliculin): ISO from ClinVar PMID:12204536
- Flt1 (FMS-like tyrosine kinase 1): severity, ISO PMID:11448916
- Gstm1 (glutathione S-transferase, mu 1): susceptibility, ISO PMID:17617661
- Gstt1 (glutathione S-transferase, theta 1): ISO from CTD PMID:20663906 | susceptibility, ISO PMID:17617661
- Hamp (hepcidin antimicrobial peptide): ISO from CTD PMID:28321044
- Hltf (helicase-like transcription factor): ISO from CTD PMID:16762066
- Hpgds (hematopoietic prostaglandin D synthase): ISO from CTD PMID:28321044
- Icam1 (intercellular adhesion molecule 1): ISO PMID:7686390
- Il2 (interleukin 2): ISO from CTD PMID:17105418
- Itgb2 (integrin beta 2): IMP PMID:11907109
- Kdr (kinase insert domain protein receptor): IMP PMID:12036917
- Kras (Kras proto-oncogene, GTPase): ISO PMID:9020896
- Kyat1 (kynurenine aminotransferase 1): ISO from CTD PMID:20663906
- Mapk1 (mitogen-activated protein kinase 1): ISO from CTD PMID:21813464
- Mapk3 (mitogen-activated protein kinase 3): ISO from CTD PMID:21813464
- Met (met proto-oncogene, receptor tyrosine kinase): ISO PMID:9140397
- Mitf (melanogenesis associated transcription factor): ISO from ClinVar PMID:10578055
- Mmp1a (matrix metallopeptidase 1a (interstitial collagenase)): ISO PMID:19843588
- Mmp1b (matrix metallopeptidase 1b (interstitial collagenase)): ISO PMID:19843588
- Ndrg1 (N-myc downstream regulated gene 1): ISO from CTD PMID:15341671
- Plau (plasminogen activator, urokinase): ISO PMID:18336603
- Ptgs2 (prostaglandin-endoperoxide synthase 2): ISO from CTD PMID:12664575
- Raf1 (Raf1 proto-oncogene, serine/threonine kinase): ISO from CTD PMID:21813464
- Ranbp1 (RAN binding protein 1): ISO from CTD PMID:28321044
- Rassf1 (Ras association (RalGDS/AF-6) domain family member 1): ISO PMID:17325427
- Rassf5 (Ras association (RalGDS/AF-6) domain family member 5): ISO from CTD PMID:25217643
- Sdhb (succinate dehydrogenase complex, subunit B, iron sulfur (Ip)): ISO from ClinVar PMID:19261679
- Slc22a1 (solute carrier family 22 (organic cation transporter), member 1): IEP PMID:23228442
- Slc22a2 (solute carrier family 22 (organic cation transporter), member 2): IEP PMID:23228442
- Slc22a3 (solute carrier family 22 (organic cation transporter), member 3): IEP PMID:23228442
- Slc5a5 (solute carrier family 5 (sodium iodide symporter), member 5): ISO from CTD PMID:12489024
- Smarca4 (SWI/SNF related, matrix associated, actin dependent regulator of chromatin, subfamily a, member 4): ISO from ClinVar PMID:25741868
- Sod2 (superoxide dismutase 2, mitochondrial): ISO from CTD PMID:25279216
- Timp3 (tissue inhibitor of metalloproteinase 3): ISO PMID:15217927
- Tnfrsf10b (tumor necrosis factor receptor superfamily, member 10b): ISO PMID:10693703
- Tnfrsf9 (tumor necrosis factor receptor superfamily, member 9): ISO from CTD PMID:25279216
- Tnfsf10 (tumor necrosis factor (ligand) superfamily, member 10): ISO from CTD PMID:16985049
- Top2a (topoisomerase (DNA) II alpha): disease progression, ISO PMID:19539329
- Tph1 (tryptophan hydroxylase 1): ISO from CTD PMID:28321044
- Tpt1 (tumor protein, translationally-controlled 1): ISO from CTD PMID:28321044
- Tsc1 (TSC complex subunit 1): IMP PMID:11438694
- Tsc2 (TSC complex subunit 2): ISO from CTD PMID:11170505
- Ube2t (ubiquitin-conjugating enzyme E2T): ISO from CTD PMID:28321044
- Vangl2 (VANGL planar cell polarity 2): ISO PMID:12011999
- Vhl (von Hippel-Lindau tumor suppressor): ISO from CTD PMID:11880179; ISO PMID:11880179

Identifier: DOID:9002265
Synonyms: Kidney Neoplasm; renal neoplasm; renal neoplasms
Parent terms: is a kidney disease; is a Urologic Neoplasms
Child terms with annotated genes: kidney cancer (6496); kidney benign neoplasm (5)
